Disease: Muenke syndrome
Species: Homo sapiens
Database: Orphanet rare diseases and associated genes
Description: Muenke syndrome is a syndromic craniosynostosis with significant phenotypic variability, usually characterized by coronal synostosis, midfacial retrusion, strabismus, hearing loss and developmental delay.
Identifier: ORPHA:53271
Parent terms: is a Syndromic craniosynostosis; is a Multiple congenital anomalies/dysmorphic syndrome-intellectual disability; is a Genetic multiple congenital anomalies/dysmorphic syndrome-intellectual disability

Associated genes (1):
- FGFR3 (fibroblast growth factor receptor 3): disease-causing germline mutation(s), PMID:20301588 PMID:20301628 PMID:21438135
